Organism: Mus musculus
Source: singleCellBase
Tissue: Liver

Markers, PMID 32888418 (1):
- NA

Markers, PMID 33391261 (4):
Cd7 Il7r Tbx21 Xcl1

Cell type: Lymphocyte cells, Liver
Subtypes: Innate lymphoid cells (ILCs)
Papers: Osteopontin Expression Identifies a Subset of Recruited Macrophages Distinct from Kupffer Cells in the Fatty Liver | The T Cell Receptor Immune Repertoire Protects the Liver From Reconsitution
